Maxillary Sinus
Homo sapiens, miEAA, miRWalk Organs mature

microRNAs (2):
- hsa-miR-1-3p
- hsa-miR-133a-3p
